Brush cell (Tuft cell), Intestine
Mus musculus, CellMarker 2.0

Cell Ontology: CL:0002204
Papers: Scalable analysis of cell-type composition from single-cell transcriptomics using deep recurrent learning. Nature methods 2019 (PMID 30886411) | Single-cell transcriptomes of the regenerating intestine reveal a revival stem cell. Nature 2019 (PMID 31019301) | MEX3A regulates Lgr5 + stem cell maintenance in the developing intestinal epithelium. EMBO reports 2020 (PMID 32052574) | Clump sequencing exposes the spatial expression programs of intestinal secretory cell. Nature communications 2021 (PMID 34031373)
Tissue: Intestine
Condition: normal

Marker genes (8):
- Dclk1 (doublecortin-like kinase 1): experiment (PMID 32052574)
- Diclk1: experiment (PMID 31019301)
- Irag2 (inositol 1,4,5-triphosphate receptor associated 2): reported as Lrmp; experiment (PMID 30886411)
- Cd24a (CD24a antigen): experiment (PMID 30886411)
- Gfi1b (growth factor independent 1B): experiment (PMID 30886411, 31019301)
- II25: experiment (PMID 31019301)
- Il25 (interleukin 25): experiment (PMID 30886411)
- Trpm5 (transient receptor potential cation channel, subfamily M, member 5): experiment (PMID 30886411, 31019301)
